# Golgi-associated vesicle

Organism: Rattus norvegicus
Source: Gene Ontology annotations
Aspect: cellular component
Evidence codes: IBA biological aspect of ancestor; IDA direct assay; IEA electronic annotation; ISO sequence orthology; ISS sequence or structural similarity

Any vesicle associated with the Golgi complex and involved in mediating transport within the Golgi or between the Golgi and other parts of the cell.

Genes annotated directly (17):
- Erc2 (ELKS/RAB6-interacting/CAST family member 2): located in, IDA PMID:22875941
- Adam10 (ADAM metallopeptidase domain 10): located in, ISS; ISO
- Copb1 (coat protein complex I subunit beta 1): located in, IDA PMID:1840503
- Bsn (bassoon (presynaptic cytomatrix protein)): located in, IDA PMID:22875941; IEA
- Gnrh1 (gonadotropin releasing hormone 1): located in, IDA PMID:2183089
- App (amyloid beta precursor protein): located in, ISS; ISO
- Chic2 (cysteine-rich hydrophobic domain 2): is active in, IBA | located in, ISO
- Cubn (cubilin): located in, IDA PMID:14576052
- Bet1l (Bet1 golgi vesicular membrane trafficking protein-like): located in, IDA PMID:14742712
- Acr (acrosin): located in, IDA PMID:8601690
- Scfd1 (sec1 family domain containing 1): located in, IDA PMID:9195952
- Pclo (piccolo (presynaptic cytomatrix protein)): located in, IDA PMID:22875941; IEA
- Nucb1 (nucleobindin 1): located in, IDA PMID:9647645
- Lrrk2 (leucine-rich repeat kinase 2): located in, IEA; ISO
- Dop1a (DOP1 leucine zipper like protein A): located in, IDA PMID:24863653
- Unc13a (unc-13 homolog A): located in, IDA PMID:22875941
- Map6 (microtubule-associated protein 6): is active in, IBA

Genes annotated directly: located in, ISO (4):
Ap1g2, Map6d1, Stk26, Vps41

Further genes annotated to more specific terms (80):
- AABR07071244.1
- AC105531.1
- Actr1a (actin related protein 1A)
- Aftph (aftiphilin)
- Ap1b1 (adaptor related protein complex 1 subunit beta 1)
- Ap1g1 (adaptor related protein complex 1 subunit gamma 1)
- Ap1m1 (adaptor related protein complex 1 subunit mu 1)
- Ap1m2 (adaptor related protein complex 1 subunit mu 2)
- Ap1s1 (adaptor related protein complex 1 subunit sigma 1)
- Ap1s2 (adaptor related protein complex 1 subunit sigma 2)
- Ap1s3 (adaptor related protein complex 1 subunit sigma 3)
- Ap2b1 (adaptor related protein complex 2 subunit beta 1)
- Ap4b1 (adaptor related protein complex 4 subunit beta 1)
- Arcn1 (archain 1 coat protein complex I subunit delta)
- Arf1 (ARF GTPase 1)
- Atp7a (ATPase copper transporting alpha)
- Bnip1 (BCL2 interacting protein 1)
- Ccdc88a (coiled-coil and HOOK domain protein 88A)
- Cideb (cell death-inducing DFFA-like effector b)
- Clba1 (clathrin binding box of aftiphilin containing 1)
- Clrn1 (clarin 1)
- Clta (clathrin, light chain A)
- Cltb (clathrin, light chain B)
- Cltc (clathrin heavy chain)
- Copa (coat protein complex I subunit alpha)
- Copb2 (coat protein complex I subunit beta 2)
- Cope (coat protein complex I subunit epsilon)
- Copg1 (coat protein complex I subunit gamma 1)
- Copg2 (coat protein complex I subunit gamma 2)
- Copz1 (coat protein complex I subunit zeta 1)
- Copz2 (coat protein complex I subunit zeta 2)
- Cspg5 (chondroitin sulfate proteoglycan 5)
- Dipk2a (divergent protein kinase domain 2A)
- Furin (furin (paired basic amino acid cleaving enzyme))
- Gja1 (gap junction protein, alpha 1)
- Gnas (GNAS complex locus)
- Golga5 (golgin A5)
- Gopc (golgi associated PDZ and coiled-coil motif containing)
- Gphra (golgi pH regulator A)
- Igf2r (insulin-like growth factor 2 receptor)
- Itm2b (integral membrane protein 2B)
- Kdelr1 (KDEL endoplasmic reticulum protein retention receptor 1)
- Kdelr2 (KDEL endoplasmic reticulum protein retention receptor 2)
- Kdelr3 (KDEL endoplasmic reticulum protein retention receptor 3)
- Lman2 (lectin, mannose-binding 2)
- Lyz2 (lysozyme 2)
- Nrgn (neurogranin)
- Pacs1 (phosphofurin acidic cluster sorting protein 1)
- Pacsin1 (protein kinase C and casein kinase substrate in neurons 1)
- Pi4ka (phosphatidylinositol 4-kinase alpha)
- Rab12 (RAB12, member RAS oncogene family)
- Rab13 (RAB13, member RAS oncogene family)
- Rab14 (RAB14, member RAS oncogene family)
- Rab27b (RAB27B, member RAS oncogene family)
- Rab8a (RAB8A, member RAS oncogene family)
- Rab8b (RAB8B, member RAS oncogene family)
- Rassf9 (Ras association domain family member 9)
- Scyl1 (SCY1 like pseudokinase 1)
- Sec22b (SEC22 homolog B, vesicle trafficking protein)
- Slc18a3 (solute carrier family 18 member A3)
- Slc2a4 (solute carrier family 2 member 4)
- Smn1 (survival of motor neuron 1, telomeric)
- Sort1 (sortilin 1)
- Spg21 (SPG21 abhydrolase domain containing, maspardin)
- Sppl2a (signal peptide peptidase-like 2A)
- Sppl2b (signal peptide peptidase-like 2B)
- Sppl2c (signal peptide peptidase like 2C)
- Sppl3 (signal peptide peptidase like 3)
- Steap2 (STEAP2 metalloreductase)
- Synrg (synergin, gamma)
- Tgoln2 (trans-golgi network protein 2)
- Tmed10 (transmembrane p24 trafficking protein 10)
- Tmed2 (transmembrane p24 trafficking protein 2)
- Tmed3 (transmembrane p24 trafficking protein 3)
- Tmed7 (transmembrane p24 trafficking protein 7)
- Use1 (unconventional SNARE in the ER 1)
- Vma12 (vacuolar ATPase assembly factor VMA12)
- Vma22 (vacuolar ATPase assembly factor VMA22)
- Zdhhc13 (zDHHC palmitoyltransferase 13)
- Zdhhc17 (zDHHC palmitoyltransferase 17)

Identifier: GO:0005798
Parent terms: is a cytoplasmic vesicle
Child terms with annotated genes: COPI-coated vesicle (34); trans-Golgi network transport vesicle (38); Golgi-associated vesicle membrane (51)
